# ZNF785 (zinc finger protein 785)

Organism: Homo sapiens
Source: ChEA3 tissue library, adipose
Content: genes co-expressed with the factor in samples of this tissue

Co-expressed genes (299):
FER1L5, LINC00680, FRRS1L, RP11-308D16.2, ZNF19, IQANK1, RP11-586D19.1, RP13-726E6.2, SMIM31, TPTE2P2, RP11-52B19.10, SRARP, SYNE4, SHISAL2A, MRPS17P1, TTC6, DFFB, CROCCP3, GPR37L1, IQCC, AC156455.2, SPDYE1, RP11-849H4.2, TRIM17, GABRG3,
ZNF385C, RP5-1063M23.3, ZNF765, LASP1NB, ZC3H12B, GUSBP2, CHFR, PMM2, POLR1HASP, DNM1P51, BMS1P1, TSGA13, TNR, SLC71A3P, CARD14, NBPF1, RP11-515E23.1, METTL21EP, ANKRD20A5P, AC093642.5, SRGAP2, ZNF154, PARGP1, GNB5, RP3-449O17.1,
SRGAP3, ZNF525, MATN1, DNAAF4, INSL6, PDPK2P, SCIMP, OPRD1, SCN1A, SLX4, GRIP2, TIMM23B, GTF2IP12, SLC6A17, RP11-507M3.1, MUC22, TCTN2, CSPG4P10, NYAP2, R3HDM2, TUNAR, HNRNPA1P76, AMZ1, AC005154.7, DUXAP9,
CSNK1G1, UHRF2P1, AC025335.1, VSTM2A, SHISA6, RP11-291L22.9, ZC3H10, TIRAP, CTD-2311M21.2, KIF27, SMIM8, HSD17B2, FRG1HP, ASXL3, PKD2L2, SPDYE5, RGS8, ZNF969P, PPP2R2B, SLC68A1, FAM161B, ADAM20P1, TAOK1, FAM90A12, DLEU1,
ACKR5, TMEM231, RUNDC3A, ZNF605, SPECC1L-ADORA2A, ZNF839, ZNF701, RP11-574E24.3, SCG3, ALG1L2, SVOP, CHRNA5, TMEM191C, IFT38, ZNF773, BMS1P2, CSPG4P11, LRRC37BP1, SLC25A34, RP11-755J8.1, SDHAP1, RP11-574K11.31, CC2D2B, LRRC37B, GOLGA2P11,
XKR7, RP11-353N4.5, CTTNBP2NL, SLC44A3-AS1, LRTM3, TPBGL, RP11-381O7.3, GFOD3P, NBPF9, KCNQ2, RP3-454G6.2, SUGT1, RP11-458D21.5, FUT4, DIS3L2, BEAN1, PTPRVP, HLA-L, DET1, RPL23AP87, PDPK1, RP5-1059H15.1, LRRC74BNL, ATP6AP1L, CYP17A1,
RP11-274B21.2, CECR7, KCNJ10, ZCCHC18, AC006116.20, HNRNPA1P45, HECW1, RP11-465B22.3, RP11-274B21.13, SYT16, ZNF608, ZPR1P1, C4orf50, DHRS2, HOXA6, CTNNA2, ZNF718, CTXND1, STPG4, NR2E3, CTB-167G5.6, AC007040.11, PDPR, MED6, RP11-506B6.7,
NKAPP1, BMS1, ENPP7P5, BMS1P4, SLC5A1, RP11-236F9.2, C20orf204, FAM182B, ANKRD20A1, ERICH3, SIGLEC11, MUC21, BMS1P22, DNMBP, RP11-481L19.3, KCNJ13, WHAMMP3, DPY19L2P2, CROCCP2, SUGT1P3, OR2A1, EEF1DP7, ZNF611, TINCR, ADAM21,
LINC00674, RP11-1277A3.2, AC005281.1, RP11-100G15.12, CASP8AP2, SERTAD4BP, DUSP19, CD99P1, CTD-2562G15.2, RP11-106M3.2, SYT13, CFAP47, RP11-43F13.1, TEN1-CDK3, ZNF675, RP11-23J9.7, RP11-686G8.1, RPSAP36, TAF1, UBOX5, AC007875.2, CCDC32, CCDC148, CPSF1P1, WASHC2EP,
LMAN1L, MGAM2, TAS2R12P, RPL23AP64, RP11-260N14.1, OR51K1P, RPL23AP18, EVX1, GAD1, RSU1P2, ATF7, AC092835.2, NKX6-2, MC1R, SLC6A19, RBFOX1, AGO2, FAM86B1, ALPP, CCDC196, BCAN, RP11-848P1.9, RP11-885B4.2, RP11-402P6.9, ZP3RP,
AKAP17BP, SERTM2, AC009120.3, AC130709.1, NFATC3, TRIM31, OR52H2P, RP11-384K6.6, ENPP7P1, CCDC175, BMS1P12, KIF28P, BMS1P17, DGKK, RP11-697N18.3, PIGBOS1, RPL23AP32, GHRL, KCNC2, LDC1P, RHBDL2, RP11-17M15.2, GPR61, BRD3OS, RPL13P6,
RP13-210D15.4, RP11-346M5.1, AGAP1, RP11-177B4.1, KRT18P31, CCDC150P1, RSU1P3, ZC3H6, RP11-330M2.4, PRELID2, RP11-466F5.6, CDH9, SERPINA15P, RP11-119D9.4, OR2A4, ZNF341, SPDYE15, UBE2Q2P1, RPL23AP53, MUC20, CTD-2207L17.1, KRT18P60, RP11-295P9.13, CEP164P1
